Set: RHOQ GTPase cycle
Species: Homo sapiens
Database: Harmonizome dataset Reactome Pathways 2024
Link: https://reactome.org/PathwayBrowser/#/R-HSA-9013406
Set type: pathway
Association: protein-pathway associations from curated pathways
Measurement: association by literature curation

Genes (59):
- ARHGAP33 (Rho GTPase activating protein 33)
- JUP (junction plakoglobin)
- CAV1 (caveolin 1)
- RHOQ (ras homolog family member Q)
- IQGAP3 (IQ motif containing GTPase activating protein 3)
- GJA1 (gap junction protein alpha 1)
- SLC1A5 (solute carrier family 1 member 5)
- ARL13B (ARF like GTPase 13B)
- PAK1 (p21 (RAC1) activated kinase 1)
- GOPC (golgi associated PDZ and coiled-coil motif containing)
- CDC42EP1 (CDC42 effector protein 1)
- GFOD1 (Gfo/Idh/MocA-like oxidoreductase domain containing 1)
- SYDE1 (synapse defective Rho GTPase activating protein 1)
- SNAP23 (synaptosome associated protein 23)
- ARHGAP5 (Rho GTPase activating protein 5)
- GIT1 (GIT ArfGAP 1)
- ITSN1 (intersectin 1)
- RAB7A (RAB7A, member RAS oncogene family)
- WWP2 (WW domain containing E3 ubiquitin protein ligase 2)
- CDC42EP3 (CDC42 effector protein 3)
- ARHGAP1 (Rho GTPase activating protein 1)
- CDC42BPB (CDC42 binding protein kinase beta)
- ARHGAP26 (Rho GTPase activating protein 26)
- VANGL1 (VANGL planar cell polarity protein 1)
- GIT2 (GIT ArfGAP 2)
- ARHGEF9 (Cdc42 guanine nucleotide exchange factor 9)
- IQGAP1 (IQ motif containing GTPase activating protein 1)
- ARHGAP32 (Rho GTPase activating protein 32)
- LAMTOR1 (late endosomal/lysosomal adaptor, MAPK and MTOR activator 1)
- TRIP10 (thyroid hormone receptor interactor 10)
- MPP7 (MAGUK p55 scaffold protein 7)
- PLEKHG3 (pleckstrin homology and RhoGEF domain containing G3)
- PAK2 (p21 (RAC1) activated kinase 2)
- ARHGAP35 (Rho GTPase activating protein 35)
- CFTR (CF transmembrane conductance regulator)
- PAK4 (p21 (RAC1) activated kinase 4)
- TFRC (transferrin receptor)
- CDC42 (cell division cycle 42)
- PREX1 (phosphatidylinositol-3,4,5-trisphosphate dependent Rac exchange factor 1)
- ARHGAP17 (Rho GTPase activating protein 17)
- SRGAP2 (SLIT-ROBO Rho GTPase activating protein 2)
- DIAPH3 (diaphanous related formin 3)
- FNBP1 (formin binding protein 1)
- STOM (stomatin)
- OPHN1 (oligophrenin 1)
- SCRIB (scribble planar cell polarity protein)
- ARHGAP21 (Rho GTPase activating protein 21)
- CDC42EP2 (CDC42 effector protein 2)
- OBSCN (obscurin, cytoskeletal calmodulin and titin-interacting RhoGEF)
- CPNE8 (copine 8)
- DLC1 (DLC1 Rho GTPase activating protein)
- DEPDC1B (DEP domain containing 1B)
- CDC42BPA (CDC42 binding protein kinase alpha)
- VAMP3 (vesicle associated membrane protein 3)
- CDC42EP4 (CDC42 effector protein 4)
- ARHGEF7 (Rho guanine nucleotide exchange factor 7)
- STEAP3 (STEAP3 metalloreductase)
- WASL (WASP like actin nucleation promoting factor)
- SLC4A7 (solute carrier family 4 member 7)
